Organism: Homo sapiens
Source: DSigDB
Evidence: ChEMBL activity

Targets (1):
- APP (amyloid beta precursor protein)

Compound: CHEMBL204829
